Organism: Gallus gallus
Source: Gene Ontology annotations
Aspect: biological process
Evidence codes: IEA electronic annotation

Genes annotated directly (2):
- PARVA (parvin alpha): involved in, IEA
- PDGFRB (platelet derived growth factor receptor beta): involved in, IEA

GO term: smooth muscle cell chemotaxis
The directed movement of a smooth muscle cell in response to an external stimulus.
Identifier: GO:0071670
Parent terms: is a smooth muscle cell migration; is a cell chemotaxis
